Abnormality of the menstrual cycle
Homo sapiens, Human Phenotype Ontology gene annotations

An abnormality of the ovulation cycle.

Identifier: HP:0000140
Parent terms: is a Abnormal female reproductive system physiology
Child terms with annotated genes: Menorrhagia (43); Amenorrhea (203); Irregular menstruation (58); Oligomenorrhea (44); Delayed menarche (25); Dysmenorrhea (14); Metrorrhagia (26); Menometrorrhagia (5)
Further genes annotated only to more specific terms: 329

Genes with this phenotype in their diseases (10):
- AGGF1 (angiogenic factor with G-patch and FHA domains 1): Capillary-lymphatic-venous malformation with segmental distribution (ORPHA:90308, occasional)
- AIP (AHR interacting HSP90 co-chaperone): Prolactinoma (ORPHA:2965, very frequent); Acromegaly (ORPHA:963, frequent)
- ATP7B (ATPase copper transporting beta): Wilson disease (ORPHA:905, very frequent)
- CDH23 (cadherin related 23): TSH-secreting pituitary adenoma (ORPHA:91347, frequent); Prolactinoma (ORPHA:2965, very frequent)
- GPR101 (G protein-coupled receptor 101): Acromegaly (ORPHA:963, frequent)
- MEN1 (menin 1): Prolactinoma (ORPHA:2965, very frequent)
- NBEAL2 (neurobeachin like 2): Gray platelet syndrome (ORPHA:721, frequent)
- PIK3CA (phosphatidylinositol-4,5-bisphosphate 3-kinase catalytic subunit alpha): Capillary-lymphatic-venous malformation with segmental distribution (ORPHA:90308, occasional)
- SRY (sex determining region Y): 46,XY sex reversal 1 (OMIM:400044)
- WAS (WASP actin nucleation promoting factor): Wiskott-Aldrich syndrome (ORPHA:906, occasional)

Genes in whose patients this phenotype was looked for and not seen (2):
- BTG4 (BTG anti-proliferation factor 4): oocyte maturation defect 8 (OMIM:619009, 0/4)
- TRIP13 (thyroid hormone receptor interactor 13): oocyte maturation defect 9 (OMIM:619011, 0/5)
